Organism: Sus scrofa
Source: Gene Ontology annotations
Aspect: molecular function
Evidence codes: IBA biological aspect of ancestor; IEA electronic annotation

Genes annotated directly (1):
- CD244 (CD244 molecule): enables, IBA; IEA

Genes annotated directly: enables, IEA (6):
TAP1, VCP, CD8B, TUBB, MFSD6, KLRK1

GO term: MHC class I protein binding
Binding to a major histocompatibility complex class I molecule; a set of molecules displayed on cell surfaces that are responsible for lymphocyte recognition and antigen presentation.
Identifier: GO:0042288
Synonyms: major histocompatibility complex class I binding
Parent terms: is a MHC protein binding
